# anatomical structure morphogenesis

Organism: Caenorhabditis elegans
Source: Gene Ontology annotations
Aspect: biological process
Further genes annotated only to more specific terms: 510
Evidence codes: IBA biological aspect of ancestor; IEA electronic annotation; IGI genetic interaction; IMP mutant phenotype

The process in which anatomical structures are generated and organized. Morphogenesis pertains to the creation of form.

Genes annotated directly (6):
- ngn-1 (Helix-loop-helix protein ngn-1): involved in, IMP PMID:32273286
- lit-1 (Serine/threonine kinase NLK): involved in, IGI with che-14 (occurs in amphid sheath cell; occurs in amphid socket cell) PMID:21857800; IGI with daf-6 (occurs in amphid sheath cell; occurs in amphid socket cell) PMID:21857800
- let-653 (Protein let-653): involved in, IMP (results in morphogenesis of cuticular ala) PMID:27482894; IBA
- daf-6 (SSD domain-containing protein): involved in, IMP (occurs in amphid sheath cell; occurs in amphid socket cell) PMID:21857800
- fos-1 (Transcription factor fos-1): involved in, IMP PMID:17942488
- egl-13 (HMG box domain-containing protein;Transcription factor egl-13): involved in, IMP PMID:9834196

Genes annotated directly: involved in, IEA (18):
egl-15, dys-1, ceh-16, madd-4, vab-15, pat-4, smp-1, gon-1, dcr-1, wts-1, cam-1, ceh-32, cdc-42, F47F2.1, cdh-3, mig-6, lin-29, ceh-34

Genes annotated directly: involved in, IBA (37):
fkh-9, ZC449.1, sma-2, dyf-7, cutl-17, R07A4.4, daf-8, cutl-18, fkh-10, T26C5.2, fkh-8, pana-1, F52C9.5, noah-1, unc-30, fkh-6, fkh-4, daf-3, noah-2, lin-31, fkh-3, F32B4.8, cutl-27, fkh-2, C34B4.2,
T28F4.4, pha-4, unc-130, C30H6.5, sma-4, sma-3, cutl-28, tag-68, let-381, daf-14, pes-1, H42K12.3

Identifier: GO:0009653
Synonyms: anatomical structure organization; morphogenesis
Parent terms: is a developmental process; part of anatomical structure development
Child terms with annotated genes: cell morphogenesis (159); morphogenesis of a branching structure (4); establishment of tissue polarity (2); hindgut morphogenesis (2); post-embryonic animal morphogenesis (22); animal organ morphogenesis (117); body morphogenesis (70); appendage morphogenesis (1); tube morphogenesis (43); establishment of anatomical structure orientation (1); embryonic morphogenesis (145); anatomical structure formation involved in morphogenesis (106); tissue morphogenesis (74); cell projection morphogenesis (145); head morphogenesis (1); developmental growth involved in morphogenesis (26); ciliary body morphogenesis (1); male anatomical structure morphogenesis (107); nematode pharyngeal gland morphogenesis (18); tail spike morphogenesis (1)
